PCNT
Homo sapiens, miEAA, NPInter mature

microRNAs (12):
hsa-miR-30e-3p hsa-miR-205-5p hsa-miR-497-3p hsa-miR-30b-3p hsa-miR-3064-3p hsa-miR-6504-3p hsa-miR-708-3p hsa-miR-615-3p hsa-miR-103a-2-5p hsa-miR-129-5p hsa-miR-149-3p hsa-miR-3139
